Organism: Homo sapiens
Source: miEAA, Cellular miRNAome Highly expressed mature

microRNAs (14):
hsa-let-7a-5p, hsa-miR-30a-5p, hsa-miR-92a-3p, hsa-miR-222-3p, hsa-let-7f-5p, hsa-miR-22-3p, hsa-miR-191-5p, hsa-miR-27a-3p, hsa-miR-143-3p, hsa-miR-10b-5p, hsa-miR-99b-5p, hsa-miR-21-5p, hsa-miR-100-5p, hsa-miR-10a-5p

microRNA set: Highly expressed in Mesangial cell
